# propionate biosynthetic process

Organism: Rattus norvegicus
Source: Gene Ontology annotations
Aspect: biological process
Evidence codes: IDA direct assay

The chemical reactions and pathways resulting in the formation of propionate, the anion derived from propionic acid.

Genes annotated directly (2):
- Acss1 (acyl-CoA synthetase short-chain family member 1): involved in, IDA PMID:4334748
- Acss2 (acyl-CoA synthetase short-chain family member 2): involved in, IDA PMID:4334748

Identifier: GO:0019542
Synonyms: propionate anabolism; propionate biosynthesis; propionate formation; propionate synthesis
Parent terms: is a propionate metabolic process; is a short-chain fatty acid biosynthetic process
